Set: GOBP_REGULATION_OF_SYNAPSE_STRUCTURE_OR_ACTIVITY
Species: Mus musculus
Database: MSigDB 2026.2.Mm, GO biological process
Description: regulation of synapse structure or activity
Exact source: GO:0050803

Members (416):
2610042L04Rik, Abhd17a, Abhd17b, Abhd17c, Abi2, Abi3, Abi3bp, Abl1, Actr2, Actr3, Adam10, Adgrb3, Adgrg1, Adgrl1, Adnp, Afdn, Agap1, Ago2, Agrn, Akt1, Amot, Anapc2, Ank3, Apoe, App,
Arc, Arf4, Arf6, Arhgap12, Arhgap22, Arhgap32, Arhgap33, Arhgap4, Arhgap44, Arhgef15, Asap1, Asic1, Asic2, Baiap2, Bdnf, Bhlhb9, C1ql1, C1ql2, C1ql3, Cacna2d3, Camk1, Camk2b, Camkv, Cap2, Caprin1,
Caprin2, Carmil3, Cask, Caskin1, Cbln1, Cbln2, Cc2d1a, Ccdc141, Cd44, Cd47, Cdc20, Cdc42, Cdh2, Cdh8, Cdk5, Cdk5r1, Cdkl5, Cfl1, Chd4, Chmp2b, Chrna7, Chrnb2, Cln3, Clstn1, Clstn2,
Clstn3, Cntnap1, Cntnap4, Colq, Cpeb3, Cript, Crmp1, Crtac1, Ctnna2, Ctnnb1, Cttn, Cttnbp2, Cux2, Cyfip1, Cyfip2, Cyp19a1, Dab1, Dab2ip, Dact1, Dag1, Dbn1, Dclk1, Dctn1, Dcx, Dgkb,
Dhx36, Dip2a, Disc1, Dkk1, Dlg4, Dlg5, Dlgap4, Dmpk, Dnm1l, Dnm3, Dock1, Dock10, Dock4, Dpysl2, Drd2, Dtnbp1, Dvl1, Eef2k, Efna1, Efna5, Efnb3, Egln1, Eif4g1, Elavl2, Elmo1,
Elmo2, Epha4, Epha7, Ephb1, Ephb2, Ephb3, Erbb4, Etv5, Exoc7, Fam107a, Farp1, Fcgr2b, Fgf22, Fgf7, Fgfr1, Flrt2, Frmpd4, Fyn, Fzd1, Ghrl, Ghsr, Gna13, Gpc4, Gpm6a, Gpr158,
Grid1, Grid2, Grin1, Grin2b, Grin3a, Grm5, Gsk3b, Hnrnpm, Homer1, Hspa8, Htr4, Icam5, Iglon5, Igsf11, Igsf9, Il10, Il10ra, Il1rap, Il1rapl1, Il1rapl2, Ins1, Ins2, Iqgap1, Iqsec1, Iqsec2,
Itgb1, Itpka, Itsn1, Kalrn, Kcnk13, Kif1a, Kif5b, Klk8, L1cam, Lats1, Lhfpl4, Limk1, Lin7a, Lin7b, Lin7c, Lrfn1, Lrfn2, Lrfn3, Lrfn4, Lrfn5, Lrp4, Lrp8, Lrrc4b, Lrrc4c, Lrrk2,
Lrrn1, Lrrn3, Lrrtm1, Lrrtm2, Lrrtm3, Lrrtm4, Lrtm1, Lrtm2, Lsamp, Lzts1, Lzts3, Magi2, Map1b, Mapk14, Mapre3, Marcks, Mark1, Mark2, Mdga1, Mdga2, Mecp2, Mef2c, Mfn1, Mfn2, Mink1,
Mrtfa, Mrtfb, Musk, Mycbp2, Myh10, Myo5b, Nae1, Ncan, Nckipsd, Nectin1, Nectin3, Nedd4, Nedd4l, Nedd8, Nedd9, Nefl, Negr1, Neurl1a, Neurod2, Nf1, Nfatc4, Ngef, Nlgn1, Nlgn2, Nlgn3,
Nrcam, Nrg1, Nrg2, Nrn1, Nrp2, Nrxn1, Nrxn2, Ntm, Ntn1, Ntng2, Ntrk3, Numb, Numbl, Ogt, Opa1, Opcml, Oxt, Oxtr, Pacsin1, Pafah1b1, Pak3, Palm, Pcdh7, Pcdh8, Pdlim5,
Pdxp, Pdzd11, Pgrmc1, Phactr1, Picalm, Pick1, Pik3r1, Plppr4, Plxnc1, Podxl, Ppfia2, Ppp1r9a, Ppp1r9b, Prickle1, Prickle2, Prkca, Prmt8, Prnp, Psd, Psen1, Psen2, Pten, Ptk2, Ptk2b, Ptn,
Ptpn1, Ptpn13, Ptprd, Ptprf, Ptpro, Ptprs, Ptprt, Pum2, Rab17, Rac1, Rac3, Rap2a, Rapgef2, Rapgef4, Rbmx, Reln, Rheb, Rhoa, Rhob, Rhog, Rims3, Rims4, Robo1, Rock1, Rock2,
Ror2, Rps6ka5, Rtn4, Rtn4r, S1pr2, Samd4, Sarm1, Sdc2, Sema3f, Sema4a, Sema4c, Sema4d, Sema7a, Senp1, Septin11, Setd5, Shank2, Shank3, Sigmar1, Sipa1l1, Six1, Six4, Slc12a5, Slc17a6, Slc17a7,
Slc17a8, Slc18a3, Slc30a1, Slc7a11, Slit1, Slit2, Slitrk1, Slitrk2, Slitrk3, Slitrk4, Slitrk5, Slitrk6, Smad3, Snap91, Snca, Snx27, Sparc, Sparcl1, Srcin1, Srgap1, Srgap2, Srgap3, Srpx2, St8sia2, Stau2,
Strn, Strn4, Stx1b, Sybu, Syndig1, Syngap1, Tanc1, Tanc2, Taok2, Thbs2, Tiam1, Tlr2, Tnf, Trem2, Trim47, Tsc2, Tuba1a, Tubb5, Ube2m, Ube2v2, Ube3a, Ube3b, Usp9x, Vangl2, Vcp,
Vhl, Vldlr, Vps35, Vstm5, Wasl, Wnt3a, Wnt5a, Wnt7a, Xlr3b, Xlr4b, Ywhaz, Zdhhc15, Zdhhc17, Zdhhc8, Zfp804a, Zmynd8
